microRNA set: TMC4
Species: Homo sapiens
Database: miEAA, NPInter mature

microRNAs (20):
- hsa-miR-106a-3p
- hsa-miR-106b-3p
- hsa-miR-20b-3p
- hsa-miR-217-5p
- hsa-miR-302a-3p
- hsa-miR-302b-3p
- hsa-miR-302d-3p
- hsa-miR-302e
- hsa-miR-372-3p
- hsa-miR-373-3p
- hsa-miR-494-3p
- hsa-miR-520a-5p
- hsa-miR-520b-3p
- hsa-miR-520c-3p
- hsa-miR-520d-5p
- hsa-miR-520e-3p
- hsa-miR-744-3p
- hsa-miR-92a-1-5p
- hsa-miR-92b-3p
- hsa-miR-93-3p
